HOPX (HOP homeobox)
Homo sapiens, TFLink, small- and large-scale evidence

Targets (4):
FOS, FLG, LORICRIN, FGFR1
